# CG4854 (uncharacterized protein)

Organism: Drosophila melanogaster
Source: GTRD 18.06
Method: at least one ChIP-seq meta-cluster of the factor in the promoter, -1000 to +100 bp from the transcription start site

Bound genes (444):
CG42381, CG32137, Bro, eEF1gamma, CG11597, nxf4, Targ3, Nup37, Chro, fok, CG5846, CG10628, tefu, Ac78C, CG9004, Nct, Phs, TfIIA-L, muskelin, Oatp30B, app, CG8818, CG13896, Ciao1, CG3552,
lncRNA:CR45595, CG5098, CG42380, snoRNA:Psi18S-920, HPS1, Rbsn-5, CG10600, shep, HisCl1, Tina-1, jp, CG31145, Ptpmeg2, Mtl, CG9399, CG1677, Fer2LCH, mRpL23, CG9286, CG5805, CG12935, RluA-1, CG17294, CG12929, CG33792,
Setd3, His2Av, MED17, aurA, CG14762, CG32243, CG11089, Best1, RhoBTB, CG12091, lncRNA:CR31044, lncRNA:CR43287, pll, mthl1, Gk1, sds22, CG13887, HemK2, mRpL27, CG10147, Dpit47, CG5335, CngA, SLIRP2, FBgn0259705,
Ssl1, mtd, HmgZ, Rtnl1, CG42353, Snapin, Trp1, Gprk2, Mnat9, CG8034, garz, RpL24, Coa8, CG8419, Z600, PAPLA1, CG9328, Shark, CG10527, Kap-alpha3, Egfr, chif, CHMP2B, chb, mRpS23,
pins, MYPT-75D, brm, pds5, Polr2F, CG42379, CG4658, CG13919, CG2258, CG10467, cutlet, Mef2, CG14965, RpL38, for, Acsf2, Shc, CG15117, Kank, RpS28b, loj, Idh3g, Act5C, CG10555, Nelf-E,
Lk6, CG5757, Su(dx), lncRNA:CR44966, CG5535, Rgl, Dus3, yps, CG3437, Pal1, RpS4, RpL10Ab, lncRNA:CR44759, CG1635, Stt3A, Fkbp14, tRNA:Tyr-GTA-1-7, l(2)gd1, Lon, primo-1, goe, CG6236, Brf, CG13390, Cyt-b5,
Toll-7, NFAT, Hsp26, corolla, RpL31, CG8372, larp, asRNA:CR46005, CG8188, ninaG, lncRNA:CR44810, CG7099, Patronin, asRNA:CR43481, Tm1, Atat, CG3744, Alg3, CG1888, Tmem63, Coq4, Oseg1, NC2alpha, CG4829, OtopLa,
CIA30, eIF6, Bulli, CG18549, FBgn0028336, CG7601, RpL23A, FAM21, PAN3, CG11109, Cyp6u1, CR15345, snoRNA:Me28S-G3255a, snoRNA:Psi28S-2949, CG8841, asRNA:CR45928, lncRNA:CR31840, CG10165, wdb, snoRNA:Or-aca5, sp3, Son, CG13901, snoRNA:Me28S-A982a, Tsp86D,
Hsp27, CG4743, lncRNA:CR45643, CG6966, Bicra, Rme-8, Rtf1, Ku80, CG9948, lncRNA:CR44619, moody, eIF2Bbeta, FBgn0259700, CG7692, CG15435, RpS26, E23, GstE13, CG10413, SkpA, Ufsp1, APP-BP1, par-6, bbx, RpL14,
CG9743, mRpL41, Ccz1, CG4496, Reps, CG3104, CG1792, lncRNA:CR45668, snoRNA:Me28S-A2113, Trmt112, Hsc70-4, Ilk, CG43658, Mppe, CG34056, asRNA:CR44512, Fur1, alphaCOP, CBP, eRF1, org-1, Glut4EF, Zmynd8, CG2698, CG5611,
RpL30, RpL22, CG43293, CG44286, Arf1, cm, frc, Boot, InR, Gapdh2, rumi, Hasp, TRAM, Nacalpha, Kmn2, Usp12-46, lectin-22C, CG8788, ND-ASHI, mir-3641, Faf2, lncRNA:CR44339, park, CG31789, CG12321,
Cul5, uno, CG43066, Hsp83, CG13018, mus101, CG7694, CG30289, Argp, dnc, CG8320, px, sloth2, ph-p, U2af50, CG31886, SelR, PIG-F, CG2059, ND-24, CG8569, mir-9378, MICAL-like, tzn, pcs,
Smyd3, CG12194, PIG-M, ea, Adck1, RpS27, Uhg4, CG11180, brat, Elp5, Reck, Exo70, mrj, mir-4981, asRNA:CR43964, PNPase, CG13501, snoRNA:U49:66Da, Sesn, BCAS2, fray, ph-d, Hnf4, gro, Alh,
Sptr, ZnT63C, sloth1, Regnase-1, CG3009, Tob, Mkk4, prage, Ets96B, gb, Hmt4-20, Sptz, Pex11ab, AsnS, CG31381, CG7006, COX5A, CG13921, rdgC, Gs2, osp, RpL7, CG8892, CG32767, Eno,
Rbbp5, SNRPG, snoRNA:Psi28S-3327a, aralar1, CG11357, CG11267, Mrgn1, CG7841, Hexo2, amon, Ide, Ripalpha, CG32100, Vps33B, CG8360, aay, ball, vari, Drp1, eIF3b, Irbp18, Tim17b1, CG3281, Hpf1, RpS21,
CG13016, CG34126, glo, Art3, Treh, CG6345, PIG-Q, ben, mRpS10, CG32176, CG13876, CG30411, CG8036, Hmg-2, Tcs5, tRNA:Tyr-GTA-1-8, CG5815, CG14968, alc, pns, CG5946, FBgn0259704, Hip1, Src64B, Usp15-31,
Pdrg1, CG10077, RpL4, tRNA:Gln-TTG-2-1, RhoGAP16F, prd1, gish, Btk, Fer1HCH, Ing5, Fbw5, Ugalt, Arl1, l(1)G0320, CG14818, Rrp40, Tnpo-SR, Grip71, CG8079, MFS10, CG10098, SLC5A11, D19B, CG14100, CG1275,
CG4586, CG17249, CG14434, CG7029, CenG1A, CG32115, CG31808, Coq7, botv, snoRNA:U49:66Db, Drat, CG9902, bves, CG3698, Tsp5D, bgcn, CG9147, tank, CG11857
